GO term: regulation of epidermal growth factor receptor signaling pathway
Species: Macaca mulatta
Database: Gene Ontology annotations
Description: Any process that modulates the frequency, rate or extent of epidermal growth factor receptor signaling pathway activity.
Identifier: GO:0042058
Synonyms: regulation of EGF receptor signaling pathway; regulation of EGF receptor signalling pathway; regulation of EGFR signaling pathway
Parent terms: is a regulation of ERBB signaling pathway
Regulates: regulates epidermal growth factor receptor signaling pathway
Child terms with annotated genes: negative regulation of epidermal growth factor receptor signaling pathway (20); positive regulation of epidermal growth factor receptor signaling pathway (23)
Aspect: biological process
Evidence codes: IBA biological aspect of ancestor; IEA electronic annotation

Genes annotated directly (1):
- RHBDF2 (rhomboid 5 homolog 2): involved in, IEA; IBA

Genes annotated directly: involved in, IEA (4):
CDH13, FER, IFI6, WDR54

Genes annotated directly: involved in, IBA; IEA (4):
RHBDF1, MVB12A, MVB12B, PTPN12

Further genes annotated to more specific terms (42):
- ADAM17 (ADAM metallopeptidase domain 17)
- SH3GL2 (SH3 domain containing GRB2 like 2, endophilin A1)
- MMP9 (matrix metallopeptidase 9)
- RALA (RAS like proto-oncogene A)
- EGFR (epidermal growth factor receptor)
- MVP (major vault protein)
- DGKD (diacylglycerol kinase delta)
- HIP1R (huntingtin interacting protein 1 related)
- TSG101 (tumor susceptibility 101)
- AGR2 (anterior gradient 2, protein disulphide isomerase family member)
- CBLB (Cbl proto-oncogene B)
- RNF115 (ring finger protein 115)
- PLAU (plasminogen activator, urokinase)
- ADRA2A (adrenoceptor alpha 2A)
- SPRY2 (sprouty RTK signaling antagonist 2)
- GPER1 (G protein-coupled estrogen receptor 1)
- ANTXR1 (ANTXR cell adhesion molecule 1)
- SPRY4 (sprouty RTK signaling antagonist 4)
- ZFYVE28 (zinc finger FYVE-type containing 28)
- AGT (angiotensinogen)
- NEU3 (neuraminidase 3)
- CCDC88A (coiled-coil domain containing 88A)
- PDE6G (phosphodiesterase 6G)
- HIP1 (huntingtin interacting protein 1)
- RNF126 (ring finger protein 126)
- CBLC (Cbl proto-oncogene C)
- ITGA1 (integrin subunit alpha 1)
- RAB7A (RAB7A, member RAS oncogene family)
- RALB (RAS like proto-oncogene B)
- AFAP1L2 (actin filament associated protein 1 like 2)
- PDE6H (phosphodiesterase 6H)
- TGFB1 (transforming growth factor beta 1)
- NUP62 (nucleoporin 62)
- CBL (Cbl proto-oncogene)
- SPRY3 (sprouty RTK signaling antagonist 3)
- PLAUR (plasminogen activator, urokinase receptor)
- SACK1B (scaffolding CK1 anchoring protein B)
- PTPRJ (protein tyrosine phosphatase receptor type J)
- SPRY1 (sprouty RTK signaling antagonist 1)
- ERRFI1 (ERBB receptor feedback inhibitor 1)
- PTPN2 (protein tyrosine phosphatase non-receptor type 2)
- SHKBP1 (SH3KBP1 binding protein 1)
